Organism: Homo sapiens
Source: Harmonizome dataset GO Biological Process Annotations 2025
Set type: biological process
Association: gene-biological process associations from curated gene annotations
Measurement: association by literature curation

Genes (7):
HMGB1, NPM1, PRKCD, RPS3, SIRT1, AKT1, GZMA

Gene list: regulation of endodeoxyribonuclease activity
Any process that modulates the frequency, rate or extent of endodeoxyribonuclease activity, the hydrolysis of ester linkages within deoxyribonucleic acid by creating internal breaks. (Gene Ontology, GO_0032071)
Link: http://amigo.geneontology.org/amigo/term/GO:0032071
